# Decreased Incidence Of Induced Tumors MP:0002053

Organism: Mus musculus
Source: Enrichr library MGI Mammalian Phenotype Level 4 2024
Set type: genes associated with a phenotype
Resource: http://www.informatics.jax.org/

Genes (11):
- a (nonagouti)
- Ccng1 (cyclin G1)
- Cebpb (CCAAT/enhancer binding protein beta)
- CYP2C23P
- Eif2s2 (eukaryotic translation initiation factor 2 subunit 2 beta)
- HLA-DOB
- Il6 (interleukin 6)
- Klk6 (kallikrein related-peptidase 6)
- Krt10 (keratin 10)
- Lrig2 (leucine-rich repeats and immunoglobulin-like domains 2)
- Pgr (progesterone receptor)
